# MEF2C (myocyte enhancer factor 2C)

Organism: Homo sapiens
Source: ChEA3 tissue library, prostate
Content: genes co-expressed with the factor in samples of this tissue

Co-expressed genes (300):
MYOZ3, HRH2, ADH1B, RAB44, MGAM, JAZF1, CD48, HCLS1, XXBAC-BPG32J3.20, PLCL2, AOAH, PXT1, FGL2, AC005255.3, ACYP2, SCARA5, CD36, DCDC2C, HCG9P5, GIMAP8, OR2A4, CMYA5, RP11-611L7.2, EGFLAM, LST1,
MYOT, RP11-260N14.1, FHL5, TXLNB, TAGAP, GIMAP7, STPG2, GIMAP1-GIMAP5, SNCA, MEOX2, TRGV8, TRIL, PRKAG3, CACNA2D3, CACNA1S, HMGCLL1, ARHGAP25, GPSM3, CTC-250P20.2, GIMAP5, TRBV11-1, PLEK, RP11-451G4.2, TRBV3-1, TREM1,
RHAG, OSTN, TRBV30, CKMT2, LCP2, FAM162B, KRT18P31, GYPA, DOK2, TRBV20-1, THEMIS, FILIP1, CCDC192, GAPDHP42, SMCO1, GIMAP4, BHLHE22, ARPP21, TREML1, NCF1, TRBV5-1, AC018735.1, PLN, NCR3, WIPF1,
TRBV19, LY6G6F, MYOM2, MED28P8, KLHL40, TRBV4-1, MYO1G, MUSTN1, AL672296.1, DUSP26, OTOF, ASB5, GNRHR, P2RY13, SLC22A4, NCF1B, ANK1, GLULP5, CCR8, TRBJ2-6, TAFA1, GPR15, TREML4, GYPC, LTB,
ABC7-481722F1.1, SMYD1, MYL3, RPL21P44, ADIPOQ, XIRP2, HK3, DCANP1, GPR146, AF228730.8, MYOC, TRIM26BP, SH3BP5, GPR25, TRBV21-1, TRBV7-3, ARMH2, SPTA1, MTCO2P33, RP5-966M1.4, PIK3CG, SOFU1, RP11-513O17.1, RP11-652G5.2, TMCC2,
RP11-766F14.2, FBXO40, HNRNPA1P21, CTD-2083E4.5, RP11-96A1.4, LMOD2, RP1-131F15.2, ADH1C, RPL32P9, TRBV4-3, APOBEC2, CLEC3B, TRGV2, TRBV27, LTA, KLHL41, TRBV6-6, FERD3L, AC019206.1, ASB10, LINC03043, RP1-229K20.5, TRBV6-1, RP3-391O22.1, PTPRC,
PPP1R17, PPP1R3A, TRBV29-1, NOX3, RP11-210H10__A.1, DEFT1P2, ANKRD23, ACTA1, TRBJ2-2, OR5K2, VNN2, TMEM244, TRBV6-4, HIGD1AP11, NAT8, MYOZ2, RTP2, OR10AC1, CASQ1, CLEC5A, TRBJ2-2P, CIDEC, MYL1, ZSWIM2, OR6N1,
PPDPFL, PF4V1, TNNC1, CTD-2367A17.1, TRIM60P17, HJV, HSPB3, TRBV7-4, RP11-89M20.1, OR6K4P, RP11-134G8.2, DGAT2L7P, TINAG, RP11-554D15.2, AKR1D1P1, MEIKIN, LMCD1, RP11-402J7.2, RASA4DP, LHX8, VGLL2, GIMAP6, LRRC53, RP11-541H12.1, CR1,
ITLN1, AC080125.1, TNNI1, AC008427.2, RP11-114M5.3, GS1-388B5.1, TRIM10, TLR2, AC073850.6, PPBP, TRDN, LEFTY2, RP3-525L6.2, NCF1C, TIMP4, PAX3, HAUS1P1, TRIM15, YBX1P4, C6orf58, GSTA6P, IP6K3, KRT8P13, CD200R1L, CHRNA6,
BP-2171C21.5, TBXT, MIX23P1, SLC35D3, HHATL, PF4, XIRP1, MLIP, ACTN2, CTC-224D3.1, DOK3, CLEC2L, RP11-815N9.2, YIPF7, RP11-116B13.1, LDB2, THBS4, TRIM58, H4C12, CAV3, ACTBP8, AC055733.1, IKZF1, RP11-252I14.2, LMX1A,
EBF1, PCARE, CTD-2186M15.1, AF224669.3, TRBV6-5, TRIM55, FEZ2, LEP, EYA4, IL4, WI2-1896O14.1, FABP3, TRIM54, ABHD17AP3, RP11-379K17.5, LINC00265-2P, CALHM6, TACR3, IL7R, PA2G4P4, CLCN1, AL121578.7, CD96, AIF1, MTLN,
TSPO2, DEFA8P, RP11-1081K18.1, CHSY3, GIMAP1, RBBP4P3, PLSCR2, MTURN, SP140, XXBAC-BPG181B23.6, AC008592.3, RPL23AP1, AC011380.8, YWHAEP5, PGAM2, RP11-427P5.3, HSPA8P15, RP11-532F6.2, RP4-814D15.2, TMOD4, PTCRA, RP11-59O2.1, TRAT1, FGF1, SPHAR
